Cbx2 (chromobox 2)
Mus musculus, ChIP-Atlas target genes

Method: ChIP-seq peaks within 1 kb of the transcription start site, averaged over public experiments; at most 1,000 genes are listed

Genes ranked by mean peak score (1000):
Asmt, Oasl1, Polr2a, Sspn, Rps29, Tlx2, H3c6, Srsf7, H3f3b, H2bc6, H1f4, H4f16, Eapp, H4c1, Aldh1a2, H1f2, Poldip3, H3c7, H3c15, H3c14, H2ac19, H2ac18, H1f3, Pfdn4, Cyp24a1,
Fus, H3c1, Gtf3c6, Fam53c, H2bc4, H2ac6, Ikzf3, Cirbp, Pdgfra, H4c3, H2-T7, Pou3f1, Nfix, H4c11, Hnrnpa2b1, Cbx3, H2bc21, H2ac21, H2ac20, Nabp1, Dmbx1, Mat2a, Csrnp2, Prdx1, H3c13,
H2bc18, Setd5, Rdm1, Tob1, Calm1, H3c2, Tex14, H2bc9, Eef1a1, Rps20, Gtf2a1, H3c3, Ubb, Caprin2, Calr, Npm1, H4c18, H4c4, H1f5, Tti2, Tfap2b, Klf7, H3c11, Prdm14, H3c10,
Pax7, Clock, Mphosph9, Mtrfr, Grcc10, Alx3, Dnajb9, Slbp, Alyref2, Nrg2, Sgk3, Ebf1, Srsf3, Rsrp1, Klf14, Actb, H4c12, Hspa5, Cgas, Hsp90ab1, Shisa3, Tfap2d, Slc9a1, Btg1, Odc1,
Gtf2b, Rplp0, Arl6ip1, Lhx8, Zbtb37, Znfx1, H2bc24, H2bc23, H2ac24, H2ac23, H4c14, Pcna, H1f1, Ifrd1, Hsp90aa1, H4c9, Tal1, Neurod2, Mknk2, Rpl3, Ddx5, Cep95, Snx5, Mgme1, H4c8,
Rasgrf1, Hnrnph1, Gadd45b, Sox9, Pdlim7, H2bc15, H2ac15, Dnaja1, Alx1, Pabpc1, H4c6, BC005537, Taf4, Nasp, Tubb4b, Rps12, Sfmbt2, Srsf2, Mfsd11, Ctsl, Nucleolin, Hspa2, Hnf1b, Nr5a1, Eif1,
H3c4, G3bp1, H2ax, H3c8, Hspa8, Klf2, Eya4, Plk2, Olig1, Prdm6, Hnrnpab, H60b, H2az1, Tuba1a, Rnf19b, Sgk1, Arl15, Sptan1, H2bc12, H2ac12, Eif4g2, Errfi1, Hexim1, Foxd1, Pcdh17,
Glul, Ctnnb1, Runx2, Ing1, H2bc13, H2ac13, Tbx2, Sod1, H2bc22, H2ac22, Bmal1, Skp1, Prrx1, Fth1, Ubc, Taf4b, Barhl1, Hspa1l, Hspa1a, Rps27rt, Rab13, Fat4, Ptpn2, Tfrc, Gapdh,
Taf13, Foxe3, Azin1, 2410002F23Rik, Tuba1c, Slc16a1, Hspa1b, Dusp1, Wnt10b, Txnip, Eomes, Egr1, Arrdc2, Add3, Btg2, Taf1d, Bkgd, Eml6, Nfia, Eef2, Foxi3, Zfhx4, Ints6, Cdk5r2, Gata5,
Trank1, Tcf24, Rpl41, Atf2, Rps3, Zfp36l1, Gtf2f1, Nkx2-4, Atf4, Rsrc2, Kntc1, Dlx3, Cdkn1a, Ralyl, Dmrt1, Ube2s, Puf60, Fli1, Vsx2, Wrap73, Rps2, Rbmxl2, Rack1, Hs3st3b1, Pkm,
Cfl1, Hmgb2, Adra1d, Sema5b, Insig1, Nfib, Gpr176, Atoh1, Ywhaq, Spata18, Eloc, Hoxc5, Nptx2, Hoxd13, Rps5, Cdk12, BC107364, Zfp119b, Igf2, Drg1, H2bc1, H2ac1, Gata3, Barx2, Tcte3,
Dynlt2a2, Dynlt2a3, Vmn2r4, Sfi1, Cdkn2a, H4c17, Gadd45a, Socs3, Jpt1, Megf11, Nol4, Kctd5, Ldha, Gls, Hnrnpa1, Cbx5, Upf3a, Phox2b, Ppp3cc, H4c2, Fubp1, Dnajb4, Eif4a1, Ankrd11, Cacnb4,
Pnp, Npy, Pabpc4, Gnas, Ppp1r9b, H2ac25, Txn1, H2bc8, H2ac8, Lmln, H2bc11, H2ac11, Raet1e, Raet1a, Hoxd3, Fasn, Dmrt2, Zeb1, D430041D05Rik, Rnf149, Ier2, Hoxc11, Arhgef7, Sypl2, Hnrnpdl,
Tafa2, Klhl24, Cenpv, Slc38a2, Med21, Trim2, Srsf5, Mcl1, Sobp, Slc2a1, Rax, Junb, Dynll1, Trp73, Pitx2, Nup62cl, Dnaaf6, Adgrl3, Tmsb10, Ermardl2, Map2k2, Hoxc12, Dhx9, Tbx18, Arhgap9,
Pde8a, Acly, Ermardl1, Rpl13, Drgx, Epas1, Zc3h10, Ssbp1, Lhx2, Klf6, Erfl, Cse1l, Mylip, Cbx2, Pole4, Cdkn2c, Pabpc1l2a, Impdh2, Ube2q2, Tpt1, Tiparp, Zfp207, Sertad1, Seh1l, Nkx2-1,
Chchd2, Arid5a, Spata31e2, Uchl1, Anks1b, Utp14b, Pik3r3, Acsl3, Wsb1, Matr3, Dgat1, Rps24, Flt1, Cited2, Tsc22d1, Rpl10a, Gm13889, Evx1, Ppia, Lrfn5, Sowaha, Zfand5, Slc3a2, Pcif1, Nxf1,
Traf7, Tcta, Rhoa, Lats2, Dnajc22, Akr1b1, Set, Gm266, Slc20a1, Tuba4a, Fos, Cnpy1, Sfrp1, Pgk1, Ppp1r10, Foxq1, Zfp119a, Rhob, Foxl1, Npr1, Fgf16, Efhd1, Trim28, Srsf6, Pou4f1,
Trap1, Slc25a21, Pou4f2, Grm4, Gnal, Cct8, Gclc, Gbx1, Ctif, Zfp36l2, Rcn2, Ikzf1, Glce, Wnt6, Evx2, Ptf1a, Inhbb, Foxg1, Zfp869, Spag6, Sf3b1, Cdkn2aip, Fam90a1b, Bhlhe23, Bclaf1,
Apoo, Nufip2, Bmp6, Wnt16, Rfx2, Rbfox2, Pkp1, Baiap2, Sox6, Nbl1, Kcnk13, Ocln, Mrps18b, Fgf15, Tox2, Topors, Tzmp1, Gdf6, Pura, Prok2, Gadd45g, Nkx1-2, Sox18, Ppp1r2, Dlx2,
P4ha1, Hes7, Otp, Mllt3, Sdc4, Polr3d, Nubp1, Ndufs1, H2ac4, Emx2, Eef1b2, Tmem178, Stac2, Rpl12, Nlgn1, Lrsam1, Irx1, Dapk3, Npr3, C1ql3, Sub1, Sned1, Slc5a5, Paip2b, Col19a1,
Bnc1, Cyp1b1, She, Ptch1, Esr2, Slc6a4, Hoxb8, Igf2bp2, Ep400, Agbl5, Runx1t1, Lhx6, H2bc3, Gk5, Cks2, Cd14, Cacna1c, Adpgk, Tfap2e, Nrn1, Usp37, Rps8, Cnot9, Osr2, Hoxc4,
Adamts2, Sqstm1, Rps6, Vgll2, Tango6, Spg7, Pax8, Hnrnpf, Kcnq4, Mxi1, Shisa8, Rnd3, Hoxc9, Rad23a, Pcdh10, Hs3st3a1, Ipo7, Bmi1, Adamts5, Slc39a10, Slc30a3, Wdr4, Tlx3, Tlk2, Spty2d1,
Lcmt2, Mapda, Rps7, Hmx3, Ermard, Nhlh2, Zfp978, Rpl8, Nell1, Esrrb, Cabyr, Rpl17, Kirrel3, Fev, Crhr1, Zfp959, Slc6a20a, Irak3, H2bc7, H2ac7, Gtf2a2, Cd164, Sec62, 1810009A15Rik, Zfp536,
Pygo1, Mllt10, Luc7l, Depdc7, Serinc2, Rnf34, Ccnd2, Foxd4, Tfap2c, Kcna7, Smim32, Emilin3, Cdkn2b, Begain, B3galt4, Doc2b, Wdr20, Tnrc6c, Icam1, Srp19, Fem1b, Nkx2-9, Drg2, Slc25a4, Kcnn1,
Marcksl1, Igfbp5, Foxe1, Erdr1x, B4galnt2, Zcwpw1, Tra2b, Nr2f1, Mepce, Klhdc8a, Dgat2, Sox17, Fam43b, Dlx6, Cpt1c, Urgcp, Ndnf, Gad1, Elovl7, Eif5, Chrac1, Adra2a, Rps19, Rpl7a, Med22,
Creb5, Ulk2, Rplp1, Irf2, Immt, Gp5, Snapc5, Slc7a5, Hnrnpm, Dlx5, Cdh22, Tuba1b, Ncoa4, Ddb1, Cebpa, Ntng1, Ica1l, Tmem271rt, Trhde, Sphk2, Rpl18, Mthfd2, Grem1, Egr3, C1ql1,
P4hb, Dux, Atg101, Thoc1, Alx4, Sumf2, Ecel1, Washc4, Vcl, Rfx6, Rbm20, Rab7, Hmox1, Npas2, Naglu, Gsg1l, Ddx3x, Csrp2, Cdc42ep3, Hmgn2, Esrrg, Zfp618, Rpl15, Npas1, Nkiras1,
H2ac10, Col12a1, Clcn4, Vamp1, Ap1g1, Bcan, Plxnd1, Nr2f2, Gjc1, Rbm38, Oaz1, Dcaf10, Acan, Shox2, Ier5, Gad2, Popdc1, Meis2, Jup, Hoxb9, Zbtb7c, Utf1, Smc3, Macroh2a2, Fam78a,
Cxcl12, Rbm39, Txndc12, Rps9, Pabpc1l2b, Gpx1, Btf3l4, Satb2, H2-K1, Thrb, Spg11, Sgpp1, Rnf10, Ppp1r15a, Plekha4, Grhl2, Zfp268, Epc1, Zbtb46, Tshz1, Mypop, Jade1, H2-T5, 2810459M11Rik, Msx3,
Bsg, Rpl10, Zfp711, Top2a, Popdc3, Pdia3, Gsto1, Flrt2, Catsper2, Rpl23, Rnf103, Nrp1, Tcf15, Ppp2r2c, Klhl29, H2-Q10, Epha2, Tbx3, Tbc1d1, Nxph1, Mest, Tlcd4, Sh3bp4, Neurog1, Mapre2,
Lrrtm1, Hoxc8, Fezf1, Prkg1, Ppm1a, Polg2, Mbnl1, Fgfr3, Rapgef6, Hpse, Efcc1, Cacna1a, Tbx21, Slc18a1, Sirt1, Atp6v1b2, Anapc5, Adamts1, Vps37a, Kdm5a, Gkap1, Cnot7, B4galnt1, Tbr1, Kcnk9,
2510009E07Rik, Ihh, Sim1, Sgpl1, Rrs1, Podxl, Pde3b, Mbtps1, Laptm4a, Cycs, Tpr, Pgrmc1, Odr4, Kmt2e, Ier5l, H2bc14, Eif3a, Unc13b, Pax6, Kcnk12, Potefam3b, Fam241a, Dok6, Ube2d3, Selenos,
Ppp1r13b, Isl1, Hspb1, Hrk, Entrep2, C1ql2, Meox2, Meis1, Hoxd9, Foxc2, Calm2, Hoxb4, Dennd6a, Clstn1, B230219D22Rik, Rpsa, Oga, Neto2, Hoxb1, Gpr50, Col26a1, Clk1, C2cd4a, St8sia6, Rps3a1,
Rbp4, Cacna2d1, Bhlha9, Pak6, Paip2, Mecom, Itpkb, Ipmk, Hoxb5, Zscan25, Ucn, Sox7, Ntn1, Camk2n1, Zfp868, Zbtb16, Piezo1, Nog, Helt, Cyb5r1, Cpm, Birc6, Atp8b1, Fabp3, Bnc2,
Abca5, Zfp11, Slc26a4, Raver1, Pfkfb3, Paf1, Or2i1, Med29, Htra1, Fhdc1, Zfp984, Slc25a5, Prex2, Maml3, Gm10710, Dchs2, Zc3hav1, Thumpd3, Smarca5, Spon1, Samd14, Btbd10, Tpm1, Prdm16, Pitx3,
Mapt, Kcnh3, Eci1, Larp1b, Htra4, Dnajc6, Sephs2, 5730455P16Rik, Rasgrf2, Crmp1, Ccn1, 1700001O22Rik, Ywhag, Tnpo1, Ptpn5, Ccn2, Abtb3, Rfx7, Nwd2, Hoxd8, Gm51425, Fgf12, En1, Colgalt2, Ccno,
Znrf1, Sema6d, Pcdhga7, Pappa, Ltk, Tfap2a, Styxl1, Mdh2, Ddit3, Potefam3e, Ptger3, Neto1, H2-L, H2-D1, Yy1, Stmn1, Crybg1, Smim19, Slc2a3, Slc2a13, Slc20a2, Scn4b, Prkar2a, Kcnk6, Tril,
Cdc50b, Tent5c, Prrt4, Nell2, Isl2, Aplp2, Tmem132b, Pou3f2, Pcdhgb5, Kcnk4, Fgf9, Zfp981, Tgfb2, Shisal2a, Rgs10, Prkg2, Ppm1l, Nptx1, Frmd6, Dhps, Csmd1, Trip4, Spdya, Slc6a17, Sertad4,
Rnf225, Peli1, Nsmce4a, Hectd2, Gpr156, Elk4, Elfn1, Ccdc57, Ankrd63, Zfp804a, Slc7a2, Skor1, Prss12, Hk2, Rnf228, Dio3, 4930447C04Rik, Zic1, Vegfc, Prrc2a, Pcgf5, Parp12, Myo5a, Lmo2, Dpp6,
Cxcr4, Ctnna1, Cryba2, Uck2, Ntrk3, Id1, Hsf4, Potefam3a, Dll4, Vax1, Slc41a2, Selenot, Rprml, Ripply3, Pcdhac2, Ntrk2, Mroh5, Kcna2, Hoxd1, Hlx, Garem2, Dync1h1, Cdc14b, Amn1, 3110082J24Rik
